male gamete generation (GO:0048232)
Danio rerio, FishEnrichr library GO Biological Process 2018

Set type: genes annotated to a Gene Ontology biological process

Genes (29):
tdrd7a lhb brca2 sycp3 bag6l piwil2 mettl14 lhcgr trip13 brdt tdrd9 fshb msh4 dnaaf1 mei4 alkbh5 tdrd1 tert mlh1 lgr4 mettl3 dazap1 sass6 tdrd7b inpp5b
hormad1 tp53 fshr styx
